Organism: Homo sapiens
Source: GeneSigDB
Tissue: Viral
Study organism: Human
Platform: affy_U133A
Source paper: PMID 17122647, Table31

Genes (49):
TIMP4, ITGB2, ACTN1, BMP7, COL1A1, ARPC5, MYLK, CAV1, INHBA, TLN1, MMP19, HGF, HIF1A, YWHAE, IKBKB, LAMB1, ITGAV, KDR, SOD2, LIMS1, AKT1, FN1, PGF, APOE, SHC1,
THBS1, VCL, PAK3, ITGA7, ITGA6, ENG, ITGB4, TGFB1, ARHGEF7, PIK3R1, BCL2L1, MMP12, COL18A1, ITGB1, RRAS, NEDD9, MMP1, SERPINA3, TAC1, ARF4, CAPN2, ITGA5, DCN, PLAU

Signature: Viral_VanMeter06_56genes
TABLE 3. Summary of Some of the Most Substantial Gene Expression Changes Occurring Between Core and Periphery of GBM  Grouped by Biologic Process and Cellular Function *Negative numbers for fold change correspond to genes that are over-expressed in tumor periphery sample set relative to tumor core regions.
